ubiquitin-like protein ligase binding
Mus musculus, miEAA, miRPathDB GO Molecular function mature

microRNAs (6):
mmu-miR-127-3p mmu-miR-1306-5p mmu-miR-466b-5p mmu-miR-466c-5p mmu-miR-466o-5p mmu-miR-582-3p
